Organism: Mus musculus
Source: Mouse Genome Informatics, Mammalian Phenotype annotations of single-gene genotypes

Genes whose perturbation gives this phenotype (399):
- Ccl25: Ccl25<tm1Lex>/Ccl25<tm1Lex> PMID:21421850
- Tatdn3 (TatD DNase domain containing 3): Tatdn3<tm1b(EUCOMM)Wtsi>/Tatdn3<tm1b(EUCOMM)Wtsi>
- Dmp1: Dmp1<tm1.1(KOMP)Vlcg>/Dmp1<tm1.1(KOMP)Vlcg>
- Ppp1r3a: Ppp1r3a<tm1Ptwc>/Ppp1r3a<tm1Ptwc> PMID:12606498
- Agbl1: Agbl1<em1(IMPC)J>/Agbl1<em1(IMPC)J>
- Syk: Syk<tm1b(EUCOMM)Hmgu>/Syk<+>
- Mc3r: Mc3r<tm1Cone>/Mc3r<tm1Cone> PMID:10965927; Mc3r<tm1Lvp>/Mc3r<tm1Lvp> PMID:10973258; Mc3r<tm1Butl>/Mc3r<tm1Butl> PMID:21984834; 1 more
- Cntnap5a: Cntnap5a<em1(IMPC)J>/Cntnap5a<em1(IMPC)J>
- Iqsec3: Iqsec3<tm3b(KOMP)Wtsi>/Iqsec3<tm3b(KOMP)Wtsi>
- Pals2: Pals2<em1(IMPC)Rbrc>/Pals2<em1(IMPC)Rbrc>
- Trf: Trf<em1(IMPC)J>/Trf<+>
- Lgals3 (lectin, galactose binding, soluble 3): Lgals3<tm1Poi>/Lgals3<tm1Poi> PMID:29716523
- Clrn2: Clrn2<em1(IMPC)J>/Clrn2<em1(IMPC)J>
- Ank2: Ank2<tm3.1Bnt>/Ank2<tm3.1Bnt> PMID:26168218
- Grm3: Grm3<tm1b(KOMP)Wtsi>/Grm3<tm1b(KOMP)Wtsi>
- Dpt: Dpt<tm1Hsh>/Dpt<tm1Hsh> PMID:12230512
- Krt75: Krt75<em1(IMPC)Mbp>/Krt75<em1(IMPC)Mbp>
- Lysmd1: Lysmd1<em1(IMPC)J>/Lysmd1<em1(IMPC)J>
- Kiss1r: Kiss1r<tm1.1(KOMP)Vlcg>/Kiss1r<tm1.1(KOMP)Vlcg>
- Gpr26: Gpr26<tm1Yugs>/Gpr26<tm1Yugs> PMID:22815809
- Dnase1l2: Dnase1l2<tm1(KOMP)Wtsi>/Dnase1l2<tm1(KOMP)Wtsi>; Dnase1l2<tm1.1(KOMP)Wtsi>/Dnase1l2<tm1.1(KOMP)Wtsi>
- Rsbn1: Rsbn1<tm1b(EUCOMM)Wtsi>/Rsbn1<+>
- Ccdc8: Ccdc8<em1(IMPC)Tcp>/Ccdc8<+>
- Zfp629: Zfp629<em1(IMPC)Tcp>/Zfp629<em1(IMPC)Tcp>
- Mylk4: Mylk4<em1(IMPC)J>/Mylk4<em1(IMPC)J>
- Xxylt1: Xxylt1<tm1a(EUCOMM)Hmgu>/Xxylt1<tm1a(EUCOMM)Hmgu>
- Prob1: Prob1<em1(IMPC)J>/Prob1<em1(IMPC)J>
- Fcrl2 (Fc receptor like 2): Fcrl2<tm1Lex>/Fcrl2<tm1Lex>
- Npy1r: Npy1r<tm1Tped>/Npy1r<tm1Tped> PMID:9623984
- Ces5a: Ces5a<em1(IMPC)J>/Ces5a<em1(IMPC)J>
- Txnip (thioredoxin interacting protein): Txnip<tm1b(EUCOMM)Hmgu>/Txnip<tm1b(EUCOMM)Hmgu>
- Kptn: Kptn<tm1a(EUCOMM)Wtsi>/Kptn<tm1a(EUCOMM)Wtsi>
- Tram1: Tram1<em1(IMPC)J>/Tram1<em1(IMPC)J>
- Extl1: Extl1<em1(IMPC)J>/Extl1<em1(IMPC)J>
- Slc25a21 (solute carrier family 25 (mitochondrial oxodicarboxylate carrier), member 21): Slc25a21<tm1d(KOMP)Wtsi>/Slc25a21<tm1d(KOMP)Wtsi>
- Gt(ROSA)26Sor: Gt(ROSA)26Sor<tm1.1(CAG-Fto)Rdc>/Gt(ROSA)26Sor<tm1.1(CAG-Fto)Rdc> PMID:21076408; Gt(ROSA)26Sor<tm1.1(CAG-Fto)Rdc>/Gt(ROSA)26Sor<+> PMID:21076408; Gt(ROSA)26Sor<tm3(RNAi:Fabp4)Mrl>/Gt(ROSA)26Sor<+> PMID:20603627
- Ppp2r5c: Ppp2r5c<Gt(XP0444)Wtsi>/Ppp2r5c<Gt(XP0444)Wtsi> PMID:24425002; Ppp2r5c<em1(IMPC)Mbp>/Ppp2r5c<em1(IMPC)Mbp>
- Nhlh2: Nhlh2<tm1b(KOMP)Mbp>/Nhlh2<tm1b(KOMP)Mbp>
- Rwdd1: Rwdd1<tm1b(KOMP)Wtsi>/Rwdd1<tm1b(KOMP)Wtsi>
- Slc40a1: Slc40a1<tm1b(EUCOMM)Hmgu>/Slc40a1<+>
- Inpp5a: Inpp5a<em1(IMPC)Tcp>/Inpp5a<+>
- Hhatl: Hhatl<em1(IMPC)Mbp>/Hhatl<em1(IMPC)Mbp>
- Mocos: Mocos<em2(IMPC)Ics>/Mocos<+>
- Oprm1 (opioid receptor, mu 1): Oprm1<tm1Jep>/Oprm1<tm1Jep> PMID:19221053
- Med25: Med25<tm1b(KOMP)Wtsi>/Med25<+>
- Slc25a15: Slc25a15<tm1b(EUCOMM)Hmgu>/Slc25a15<+>
- Gmps: Gmps<em1(IMPC)Tcp>/Gmps<+>
- Fndc3a: Fndc3a<em1(IMPC)Tcp>/Fndc3a<em1(IMPC)Tcp>
- Gucy2c: Gucy2c<tm1Gar>/Gucy2c<tm1Gar> PMID:21865642
- Mamld1: Mamld1<tm1.1(NCOM)Mfgc>/Mamld1<tm1.1(NCOM)Mfgc>
- Arnt2: Arnt2<em1Btlr>/Arnt2<em1Btlr> PMID:30563851
- Fgf21: Fgf21<tm1Emf>/Fgf21<tm1Emf> PMID:19819944
- Slc20a2: Slc20a2<tm1b(EUCOMM)Wtsi>/Slc20a2<+>
- Cbx4 (chromobox 4): Cbx4<tm1.1(KOMP)Vlcg>/Cbx4<+>
- Tceal1: Tceal1<em1(IMPC)Tcp>/Tceal1<em1(IMPC)Tcp>
- Cep250: Cep250<tm1a(EUCOMM)Wtsi>/Cep250<tm1a(EUCOMM)Wtsi>
- Myo15a: Myo15a<tm1a(EUCOMM)Wtsi>/Myo15a<tm1a(EUCOMM)Wtsi>
- Rec8: Rec8<tm1b(KOMP)Wtsi>/Rec8<tm1b(KOMP)Wtsi>
- Plac9: Plac9<tm1b(EUCOMM)Hmgu>/Plac9<tm1b(EUCOMM)Hmgu>
- Tulp3: Tulp3<tm1b(EUCOMM)Hmgu>/Tulp3<+>
- Topors: Topors<em1(IMPC)J>/Topors<em1(IMPC)J>
- Trim35: Trim35<em1(IMPC)J>/Trim35<em1(IMPC)J>
- Ddit3: Ddit3<tm2.1Dron>/Ddit3<tm2.1Dron> PMID:24662293
- Cmpk2: Cmpk2<tm1b(KOMP)Wtsi>/Cmpk2<tm1b(KOMP)Wtsi>
- Osbpl11: Osbpl11<tm1b(EUCOMM)Hmgu>/Osbpl11<+>
- Dkc1: Dkc1<tm1Ppp>/Y PMID:12522253
- Fbf1: Fbf1<tm1a(EUCOMM)Wtsi>/Fbf1<tm1a(EUCOMM)Wtsi>
- Coq2: Coq2<tm1b(EUCOMM)Hmgu>/Coq2<+>
- Il31ra: Il31ra<tm1b(EUCOMM)Hmgu>/Il31ra<tm1b(EUCOMM)Hmgu>
- Tox2 (TOX high mobility group box family member 2): Tox2<em1(IMPC)H>/Tox2<em1(IMPC)H>
- Pam: Pam<tm1Jep>/Pam<+> PMID:16225857
- Atl2 (atlastin GTPase 2): Atl2<tm2b(EUCOMM)Hmgu>/Atl2<+>
- Helq: Helq<em1(IMPC)Mbp>/Helq<em1(IMPC)Mbp>
- Gtf2a1: Gtf2a1<tm1a(KOMP)Wtsi>/Gtf2a1<+>
- Ghrh: Ghrh<tm1b(EUCOMM)Wtsi>/Ghrh<tm1b(EUCOMM)Wtsi>
- Tmem9b: Tmem9b<em1(IMPC)J>/Tmem9b<em1(IMPC)J>
- Lefty1: Lefty1<tm1b(KOMP)Wtsi>/Lefty1<+>
- Eif4g1: Eif4g1<em1(IMPC)Hmgu>/Eif4g1<+>
- Tusc1: Tusc1<em1(IMPC)J>/Tusc1<em1(IMPC)J>
- Pyy: Pyy<tm1(cre)Hhzg>/Pyy<tm1(cre)Hhzg> PMID:16680491; Pyy<tm1.1Batt>/Pyy<tm1.1Batt> PMID:16950139
- Cebpz: Cebpz<tm1b(EUCOMM)Hmgu>/Cebpz<+>
- 4930447C04Rik: 4930447C04Rik<em1(IMPC)Bay>/4930447C04Rik<em1(IMPC)Bay>
- Ppard: Ppard<tm1Jps>/Ppard<tm1Jps> PMID:15001574
- Bbs2: Bbs2<tm1.1Huss>/Bbs2<tm1.1Huss> PMID:32620959
- a: A<y>/a PMID:5468422
- Dnai2: Dnai2<em1(IMPC)Tcp>/Dnai2<+>
- Dmd: Dmd<mdx>/Dmd<mdx> PMID:20304955
- Pde8a: Pde8a<tm1b(EUCOMM)Hmgu>/Pde8a<tm1b(EUCOMM)Hmgu>
- Ube2j2: Ube2j2<em1(IMPC)Rbrc>/Ube2j2<em1(IMPC)Rbrc>
- Gas7: Gas7<em1(IMPC)J>/Gas7<em1(IMPC)J>
- Mpzl2: Mpzl2<tm1b(EUCOMM)Hmgu>/Mpzl2<tm1b(EUCOMM)Hmgu>
- Gnaz: Gnaz<tm1.1(KOMP)Vlcg>/Gnaz<+>
- Bbs1 (Bardet-Biedl syndrome 1): Bbs1<tm1Vcs>/Bbs1<tm1Vcs> PMID:18032602
- Prdm14: Prdm14<tm1a(EUCOMM)Wtsi>/Prdm14<tm1a(EUCOMM)Wtsi>; Prdm14<tm1b(EUCOMM)Wtsi>/Prdm14<tm1b(EUCOMM)Wtsi>; Prdm14<em1(IMPC)Bay>/Prdm14<em1(IMPC)Bay>
- Myh1: Myh1<tm1b(KOMP)Wtsi>/Myh1<tm1b(KOMP)Wtsi>
- Sst: Sst<tm1b(KOMP)Wtsi>/Sst<tm1b(KOMP)Wtsi>
- Gnl1: Gnl1<em1(IMPC)Tcp>/Gnl1<em1(IMPC)Tcp>
- Esr1: Esr1<tm1Ksk>/Esr1<tm1Ksk> PMID:11095962; Esr1<tm4.2Ksk>/Esr1<tm4.2Ksk> PMID:20667977
- Zbtb48: Zbtb48<em1(IMPC)Mbp>/Zbtb48<em1(IMPC)Mbp>
- Mindy2: Mindy2<em1(IMPC)H>/Mindy2<em1(IMPC)H>
- Kbtbd8: Kbtbd8<em1(IMPC)Tcp>/Kbtbd8<em1(IMPC)Tcp>
- Ghrhr (growth hormone releasing hormone receptor): Ghrhr<lit>/Ghrhr<lit> PMID:7679139; Ghrhr<lit>/Ghrhr<lit> PMID:15388648; Ghrhr<tm1.1(KOMP)Vlcg>/Ghrhr<tm1.1(KOMP)Vlcg>
- Cfap47: Cfap47<em1(IMPC)Hmgu>/Cfap47<em1(IMPC)Hmgu>
- Pdia6: Pdia6<tm1b(EUCOMM)Hmgu>/Pdia6<+>
- Ankrd10: Ankrd10<tm2b(EUCOMM)Hmgu>/Ankrd10<+>
- Zfp92: Zfp92<em1(IMPC)J>/Y
- Fancl: Fancl<tm1b(EUCOMM)Hmgu>/Fancl<tm1b(EUCOMM)Hmgu>
- Letmd1: Letmd1<em1(IMPC)Kmpc>/Letmd1<em1(IMPC)Kmpc>
- Esr2: Esr2<tm1Mma>/Esr2<tm1Mma> PMID:17535856
- Zeb1: Zeb1<Tw>/Zeb1<+> PMID:13539273; Zeb1<tm1.1Ajg>/Zeb1<tm2.1Ajg> PMID:21980308
- Pth1r: Pth1r<tm1a(EUCOMM)Hmgu>/Pth1r<+>
- Uhrf2: Uhrf2<tm1b(EUCOMM)Wtsi>/Uhrf2<tm1b(EUCOMM)Wtsi>
- Padi3: Padi3<tm1b(KOMP)Wtsi>/Padi3<tm1b(KOMP)Wtsi>
- Elovl5: Elovl5<em1(IMPC)Tcp>/Elovl5<em1(IMPC)Tcp>
- Mmaa: Mmaa<em1(IMPC)J>/Mmaa<em1(IMPC)J>
- Ace2: Ace2<em1(IMPC)Ccpcz>/Ace2<em1(IMPC)Ccpcz>
- Sun1: Sun1<tm1b(EUCOMM)Wtsi>/Sun1<tm1b(EUCOMM)Wtsi>
- Greb1l: Greb1l<em1(IMPC)J>/Greb1l<+>
- Gdf15: Gdf15<tm1Breit>/Gdf15<tm1Breit> PMID:23468844
- 1700008P02Rik: 1700008P02Rik<em1(IMPC)J>/1700008P02Rik<em1(IMPC)J>
- Depdc5 (DEP domain containing 5): Depdc5<tm1b(EUCOMM)Hmgu>/Depdc5<+>
- Camsap3: Camsap3<tm1a(EUCOMM)Wtsi>/Camsap3<tm1a(EUCOMM)Wtsi>
- Ttc7: Ttc7<em1(IMPC)J>/Ttc7<+>
- Fndc9: Fndc9<tm1.1(KOMP)Vlcg>/Fndc9<tm1.1(KOMP)Vlcg>
- Ube3c: Ube3c<tm1b(EUCOMM)Hmgu>/Ube3c<tm1b(EUCOMM)Hmgu>
- Spg11: Spg11<em1(IMPC)J>/Spg11<em1(IMPC)J>
- Ark2n: Ark2n<em1Wehi>/Ark2n<em1Wehi> PMID:35882232
- Spn: Spn<em1(IMPC)Ics>/Spn<em1(IMPC)Ics>
- P2ry14 (purinergic receptor P2Y, G-protein coupled, 14): P2ry14<em1(IMPC)H>/P2ry14<em1(IMPC)H>
- Zcchc2 (zinc finger, CCHC domain containing 2): Zcchc2<em1(IMPC)J>/Zcchc2<em1(IMPC)J>
- Atp6v0b: Atp6v0b<em1(IMPC)J>/Atp6v0b<+>
- Dnaaf19: Ccdc103<em4(IMPC)H>/Ccdc103<+>
- Gnas: Gnas<tm4Lsw>/Gnas<+> PMID:15883378
- Gfi1b: Gfi1b<tm1b(EUCOMM)Hmgu>/Gfi1b<+>
- Myc: Myc<em1(IMPC)Kmpc>/Myc<+>
- Usp13: Usp13<tm1b(EUCOMM)Hmgu>/Usp13<tm1b(EUCOMM)Hmgu>
- Bbs5: Bbs5<tm1b(EUCOMM)Wtsi>/Bbs5<tm1b(EUCOMM)Wtsi>
- Dmxl2 (Dmx-like 2): Dmxl2<tm1a(EUCOMM)Wtsi>/Dmxl2<+>
- Drd3: Drd3<tm1Stl>/Drd3<tm1Stl> PMID:15084447
- Dnd1 (DND microRNA-mediated repression inhibitor 1): Dnd1<em1(IMPC)Bay>/Dnd1<em1(IMPC)Bay>
- Tm9sf1 (transmembrane 9 superfamily member 1): Tm9sf1<em1(IMPC)Bay>/Tm9sf1<em1(IMPC)Bay>
- Abhd8: Abhd8<tm1b(EUCOMM)Wtsi>/Abhd8<tm1b(EUCOMM)Wtsi>
- Rsu1: Rsu1<em1(IMPC)J>/Rsu1<+>
- Lztfl1: Lztfl1<tm1.3Zpl>/Lztfl1<tm1.3Zpl> PMID:30423168
- Stag3: Stag3<tm1e.1(KOMP)Wtsi>/Stag3<tm1e.1(KOMP)Wtsi>
- Bicral: Bicral<em1(IMPC)J>/Bicral<em1(IMPC)J>
- Hkdc1: Hkdc1<em1(IMPC)Bay>/Hkdc1<em1(IMPC)Bay>
- Cyp19a1: Cyp19a1<tm1Sih>/Cyp19a1<tm1Sih> PMID:9826549; Cyp19a1<tm1Esi>/Cyp19a1<tm1Esi> PMID:11070087; Cyp19a1<tm1b(EUCOMM)Hmgu>/Cyp19a1<tm1b(EUCOMM)Hmgu>
- Gabrg3: Gabrg3<em1(IMPC)J>/Gabrg3<em1(IMPC)J>
- Nup205: Nup205<em1(IMPC)J>/Nup205<+>
- Mars2 (methionine-tRNA synthetase 2 (mitochondrial)): Mars2<tm1.1(KOMP)Vlcg>/Mars2<+>
- Chrnb2: Chrnb2<tm1b(EUCOMM)Hmgu>/Chrnb2<tm1b(EUCOMM)Hmgu>
- Nans: Nans<em1(IMPC)Tcp>/Nans<+>
- Preb: Preb<em1(IMPC)J>/Preb<+>
- Herc1: Herc1<em3(IMPC)Wtsi>/Herc1<em3(IMPC)Wtsi>
- Gng13: Gng13<tm1.1(KOMP)Vlcg>/Gng13<+>
- Tekt1: Tekt1<em1(IMPC)Ccpcz>/Tekt1<em1(IMPC)Ccpcz>
- Mllt3: Mllt3<tm1b(EUCOMM)Hmgu>/Mllt3<+>
- Flnb: Flnb<tm1b(KOMP)Wtsi>/Flnb<+>
- Rln3: Rln3<tm1(KOMP)Mbp>/Rln3<tm1(KOMP)Mbp>
- Dguok: Dguok<em1(IMPC)J>/Dguok<em1(IMPC)J>
- Kcnn1: Kcnn1<tm1b(KOMP)Wtsi>/Kcnn1<tm1b(KOMP)Wtsi>
- Kdg4: Mrps36<em1(IMPC)Bay>/Mrps36<+>
- Npy6r: Npy6r<tm1Hhzg>/Npy6r<tm1Hhzg> PMID:24411939
- Tub: Tub<tub>/Tub<tub>
- Mc4r: Mc4r<tm1Lowl>/Mc4r<tm1Lowl> PMID:21906580; Mc4r<tm2.1Lowl>/Mc4r<tm2.1Lowl> PMID:25157144
- Prpf31: Prpf31<tm1a(EUCOMM)Wtsi>/Prpf31<+>
- Trip13: Trip13<tm1.1(KOMP)Vlcg>/Trip13<tm1.1(KOMP)Vlcg>
- Ceacam2: Ceacam2<tm1Snaj>/Ceacam2<tm1Snaj> PMID:20381490
- Tmem129: Tmem129<tm1.1(KOMP)Vlcg>/Tmem129<tm1.1(KOMP)Vlcg>
- Trim10: Trim10<em1(IMPC)J>/Trim10<em1(IMPC)J>
- Pcx: Pcx<tm1b(EUCOMM)Wtsi>/Pcx<+>
- Aspm: Aspm<tm1a(KOMP)Wtsi>/Aspm<tm1a(KOMP)Wtsi>
- Usp38: Usp38<tm1b(EUCOMM)Hmgu>/Usp38<tm1b(EUCOMM)Hmgu>
- Adipoq: Adipoq<tm1Far>/Adipoq<tm1Far> PMID:16595853
- Anapc7: Anapc7<em1(IMPC)J>/Anapc7<em1(IMPC)J>
- Ube4a: Ube4a<em1(IMPC)Tcp>/Ube4a<em1(IMPC)Tcp>
- Tfeb: Tfeb<tm1b(EUCOMM)Wtsi>/Tfeb<+>
- Cdc27: Cdc27<tm1dIcs>/Cdc27<+>
- Ppm1l: Ppm1l<tm1Dgen>/Ppm1l<tm1Dgen> PMID:18344982
- Ypel4: Ypel4<tm1a(EUCOMM)Wtsi>/Ypel4<tm1a(EUCOMM)Wtsi>
- Gpr15: Gpr15<em1(IMPC)J>/Gpr15<em1(IMPC)J>
- Ndufa10: Ndufa10<tm1e.1(EUCOMM)Hmgu>/Ndufa10<+>
- Cartpt: Cartpt<tm1Hmh>/Cartpt<tm1Hmh> PMID:11564703; Cartpt<tm1Hmh>/Cartpt<+> PMID:11564703
- Tead1: Tead1<tm1b(KOMP)Wtsi>/Tead1<+>
- Arl10: Arl10<tm1.1(KOMP)Vlcg>/Arl10<tm1.1(KOMP)Vlcg>
- Cpt1c: Cpt1c<tm1b(EUCOMM)Wtsi>/Cpt1c<tm1b(EUCOMM)Wtsi>
- Vps13b: Vps13b<em1(IMPC)Tcp>/Vps13b<em1(IMPC)Tcp>
- Bbs4: Bbs4<tm1Vcs>/Bbs4<tm1Vcs> PMID:15173597
- Cnot4: Cnot4<tm1b(EUCOMM)Wtsi>/Cnot4<+>
- Telo2: Telo2<em1(IMPC)J>/Telo2<+>
- Gm94: Gm94<tm1b(KOMP)Wtsi>/Gm94<+>
- Fshr: Fshr<tm1(KOMP)Vlcg>/Fshr<tm1(KOMP)Vlcg>
- Tspan9: Tspan9<em1(IMPC)J>/Tspan9<em1(IMPC)J>
- Ubb: Ubb<tm1Rrk>/Ubb<tm1Rrk> PMID:18299572
- Baz2b: Baz2b<em1(IMPC)Wtsi>/Baz2b<em1(IMPC)Wtsi>
- Nmur2: Nmur2<tm1.1Eege>/Nmur2<tm1.1Eege> PMID:19584200
- Prr5 (proline rich 5 (renal)): Prr5<em1(IMPC)J>/Prr5<em1(IMPC)J>
- Vps25: Vps25<tm1.1(KOMP)Vlcg>/Vps25<+>
- Pias2: Pias2<tm1a(KOMP)Wtsi>/Pias2<tm1a(KOMP)Wtsi>
- Nexmif (neurite extension and migration factor): Nexmif<em1(IMPC)Tcp>/Y
- Slc25a18: Slc25a18<em1(IMPC)Mbp>/Slc25a18<em1(IMPC)Mbp>
- Upb1 (ureidopropionase, beta): Upb1<tm1a(EUCOMM)Wtsi>/Upb1<tm1a(EUCOMM)Wtsi>
- Lce1f: Lce1f<tm1b(KOMP)Wtsi>/Lce1f<tm1b(KOMP)Wtsi>
- Mettl26: Mettl26<tm1.1(KOMP)Vlcg>/Mettl26<tm1.1(KOMP)Vlcg>
- Csf2: Csf2<tm1Mlg>/Csf2<tm1Mlg> PMID:16276414
- Prc1: Prc1<tm1b(EUCOMM)Hmgu>/Prc1<+>
- Fgf10: Fgf10<tm1b(EUCOMM)Wtsi>/Fgf10<+>
- Ppargc1a: Ppargc1a<tm1Dpk>/Ppargc1a<tm1Dpk> PMID:15760270
- Stau2: Stau2<tm1a(EUCOMM)Wtsi>/Stau2<tm1a(EUCOMM)Wtsi>
- P3h1: P3h1<tm1b(EUCOMM)Wtsi>/P3h1<tm1b(EUCOMM)Wtsi>
- Micu1: Micu1<tm1bNarl>/Micu1<+>
- Alg8: Alg8<em1(IMPC)J>/Alg8<+>
- Thra: Thra<tm2Ven>/Thra<tm2Ven> PMID:11731613; Thra<tm1Brnt>/Thra<+> PMID:12869545; Thra<tm2Ven>/Thra<+> PMID:11731613
- Fam81b: Fam81b<em1(IMPC)J>/Fam81b<em1(IMPC)J>
- Tmem63c: Tmem63c<em1(IMPC)Rbrc>/Tmem63c<em1(IMPC)Rbrc>
- Pttg1ip: Pttg1ip<em1(IMPC)H>/Pttg1ip<em1(IMPC)H>
- Irag1: Irag1<em1(IMPC)Ccpcz>/Irag1<em1(IMPC)Ccpcz>
- Pparg: Pparg<tm1b(KOMP)Wtsi>/Pparg<+>
- Zfp462: Zfp462<em1(IMPC)Tcp>/Zfp462<+>
- Ric8a: Ric8a<tm1b(KOMP)Wtsi>/Ric8a<+>
- Tmco6: Tmco6<tm1.1(KOMP)Vlcg>/Tmco6<tm1.1(KOMP)Vlcg>
- Fadd: Fadd<tm1e.1(KOMP)Wtsi>/Fadd<+>
- Clpp: Clpp<tm1a(EUCOMM)Wtsi>/Clpp<tm1a(EUCOMM)Wtsi>
- Zfp593: Zfp593<em1(IMPC)J>/Zfp593<em1(IMPC)J>
- Fos: Fos<em1(IMPC)Mbp>/Fos<+>
- Pdss2: Pdss2<tm1b(EUCOMM)Hmgu>/Pdss2<+>
- Pcyox1l: Pcyox1l<em1(IMPC)J>/Pcyox1l<em1(IMPC)J>
- Cyp17a1: Cyp17a1<tm1b(EUCOMM)Wtsi>/Cyp17a1<tm1b(EUCOMM)Wtsi>
- Rras2: Rras2<Gt(OST47398)Lex>/Rras2<Gt(OST47398)Lex>
- Eomes: Eomes<tm1b(EUCOMM)Wtsi>/Eomes<+>
- Ptp4a2: Ptp4a2<em1(IMPC)Tcp>/Ptp4a2<em1(IMPC)Tcp>
- Gmds: Gmds<tm1a(KOMP)Wtsi>/Gmds<tm1a(KOMP)Wtsi>
- Pkn1 (protein kinase N1): Pkn1<tm1b(KOMP)Wtsi>/Pkn1<tm1b(KOMP)Wtsi>
- Brd2: Brd2<Gt(RRT234)Byg>/Brd2<+> PMID:19883376
- Rbm45: Rbm45<em1(IMPC)J>/Rbm45<+>
- G2e3: G2e3<em1(IMPC)Tcp>/G2e3<em1(IMPC)Tcp>
- Hdgfl3: Hdgfl3<em1(IMPC)Tcp>/Hdgfl3<em1(IMPC)Tcp>
- Irs2: Irs2<tm1Mfw>/Irs2<tm1Mfw> PMID:11014193
- Dnmt3a: Dnmt3a<tm1b(KOMP)Wtsi>/Dnmt3a<+>
- Elmod2: Elmod2<tm1b(EUCOMM)Hmgu>/Elmod2<+>
- Speer4f1: Speer4f1<em1(IMPC)Mbp>/Speer4f1<+>
- Trpa1: Trpa1<em1(IMPC)J>/Trpa1<em1(IMPC)J>
- Cystm1: Cystm1<tm1b(EUCOMM)Hmgu>/Cystm1<tm1b(EUCOMM)Hmgu>
- Gsto1: Gsto1<em1(IMPC)J>/Gsto1<em1(IMPC)J>
- Swt1: Swt1<em1(IMPC)J>/Swt1<em1(IMPC)J>
- Pigz: Pigz<em1(IMPC)J>/Pigz<em1(IMPC)J>
- Pfdn5: Pfdn5<tm1b(EUCOMM)Wtsi>/Pfdn5<+>
- F2: F2<tm1b(EUCOMM)Hmgu>/F2<+>
- Lmod3: Lmod3<em1(IMPC)Mbp>/Lmod3<em1(IMPC)Mbp>
- Mir129-2: Mir129-2<em1(IMPC)Kmpc>/Mir129-2<em1(IMPC)Kmpc>
- Npy5r: Npy5r<tm1Rpa>/Npy5r<tm1Rpa> PMID:9623983; Npy5r<em1(IMPC)H>/Npy5r<em1(IMPC)H>
- Etfa: Etfa<em1(IMPC)J>/Etfa<+>
- Zmym2: Zmym2<em1(IMPC)J>/Zmym2<+>
- Emc3: Emc3<tm1b(EUCOMM)Wtsi>/Emc3<+>
- Camk1d: Camk1d<em1(IMPC)Mbp>/Camk1d<em1(IMPC)Mbp>
- Tlr5: Tlr5<tm1Flv>/Tlr5<tm1Flv> PMID:20203013
- Gemin4: Gemin4<em1(IMPC)Ics>/Gemin4<+>
- Prlh: Prlh<tm2Smln>/Prlh<tm2Smln> PMID:25176149
- Mrap2: Mrap2<tm1.1Maj>/Mrap2<tm1.1Maj> PMID:23869016; Mrap2<tm1a(EUCOMM)Wtsi>/Mrap2<tm1a(EUCOMM)Wtsi>
- Mcu: Mcu<tm1b(EUCOMM)Hmgu>/Mcu<+>
- Nbea (neurobeachin): Nbea<em1(IMPC)Bay>/Nbea<+>
- Nucks1: Nucks1<tm1.2Vter>/Nucks1<tm1.2Vter> PMID:24931609
- Adrm1: Adrm1<Gt(OST128063)Lex>/Adrm1<Gt(OST128063)Lex> PMID:21048919
- Gimap6: Gimap6<tm1a(KOMP)Wtsi>/Gimap6<tm1a(KOMP)Wtsi>
- Tmem163 (transmembrane protein 163): Tmem163<em1(IMPC)Kmpc>/Tmem163<em1(IMPC)Kmpc>
- Ghr: Ghr<tm2Mwat>/Ghr<tm2Mwat> PMID:15601831
- Ythdc2: Ythdc2<em1(IMPC)Bay>/Ythdc2<em1(IMPC)Bay>
- Slc37a1: Slc37a1<tm1b(EUCOMM)Hmgu>/Slc37a1<tm1b(EUCOMM)Hmgu>
- Tcf20: Tcf20<em1(IMPC)Wtsi>/Tcf20<em1(IMPC)Wtsi>
- Pgbd5: Pgbd5<em1(IMPC)Tcp>/Pgbd5<em1(IMPC)Tcp>
- Alg13: Alg13<tm1a(KOMP)Wtsi>/Alg13<tm1a(KOMP)Wtsi>
- Syce2: Syce2<em1(IMPC)Tcp>/Syce2<em1(IMPC)Tcp>
- Ncbp3: Ncbp3<tm1b(EUCOMM)Wtsi>/Ncbp3<+>
- Tmem161b (transmembrane protein 161B): Tmem161b<tm2b(EUCOMM)Hmgu>/Tmem161b<+>
- Ube3a: Ube3a<em1(IMPC)Hmgu>/Ube3a<em1(IMPC)Hmgu>
- Nudt16l1 (nudix hydrolase 16 like 1): Nudt16l1<em1(IMPC)J>/Nudt16l1<em1(IMPC)J>
- Zdhhc19: Zdhhc19<em1(IMPC)J>/Zdhhc19<em1(IMPC)J>
- Fut4: Fut4<em1(IMPC)Ics>/Fut4<em1(IMPC)Ics>
- Zfp202: Zfp202<em1(IMPC)J>/Zfp202<em1(IMPC)J>
- Prlhr: Prlhr<tm1Dgen>/Prlhr<tm1Dgen> PMID:17904108
- Hmgn1: Hmgn1<em1(IMPC)Ics>/Hmgn1<em1(IMPC)Ics>
- Cpe (carboxypeptidase E): Cpe<fat>/Cpe<fat> PMID:2250094; Cpe<tm1Yplo>/Cpe<tm1Yplo> PMID:15358678
- Gh: Gh<tm1.1(KOMP)Vlcg>/Gh<tm1.1(KOMP)Vlcg>
- Apmap: Apmap<em1(IMPC)J>/Apmap<em1(IMPC)J>
- Adrb3: Adrb3<tm1Lowl>/Adrb3<tm1Lowl> PMID:7493988; Adrb3<tm1Jpg>/Adrb3<tm1Jpg> PMID:9276726
- Cdipt: Cdipt<tm1b(EUCOMM)Wtsi>/Cdipt<+>
- Tspan13 (tetraspanin 13): Tspan13<em1(IMPC)Kmpc>/Tspan13<em1(IMPC)Kmpc>
- Qrsl1 (glutaminyl-tRNA synthase (glutamine-hydrolyzing)-like 1): Qrsl1<em1(IMPC)J>/Qrsl1<+>
- Adamts16: Adamts16<em1(IMPC)H>/Adamts16<em1(IMPC)H>
- Ube2j1: Ube2j1<tm1.1(NCOM)Mfgc>/Ube2j1<tm1.1(NCOM)Mfgc>
- Ncoa3: Ncoa3<tm1.1Bwo>/Ncoa3<tm1.1Bwo> PMID:20534466
- Rbpms2: Rbpms2<em1(IMPC)J>/Rbpms2<em1(IMPC)J>
- Thoc1: Thoc1<em1(IMPC)Ccpcz>/Thoc1<+>
- Emc8: Emc8<tm1b(EUCOMM)Hmgu>/Emc8<+>
- Pak1: Pak1<tm1b(EUCOMM)Hmgu>/Pak1<tm1b(EUCOMM)Hmgu>
- Minar2: Minar2<tm1b(KOMP)Wtsi>/Minar2<tm1b(KOMP)Wtsi>
- Adora2a (adenosine A2a receptor): Adora2a<em1(IMPC)H>/Adora2a<em1(IMPC)H>
- Ccar2: Ccar2<tm1Dac>/Ccar2<tm1Dac> PMID:26074075
- Pxk: Pxk<em1(IMPC)Tcp>/Pxk<em1(IMPC)Tcp>
- Agpat4: Agpat4<tm1b(KOMP)Wtsi>/Agpat4<tm1b(KOMP)Wtsi>
- AU040320: AU040320<em1(IMPC)J>/AU040320<em1(IMPC)J>
- Cep19: Cep19<tm1.1Jmgi>/Cep19<tm1.1Jmgi> PMID:24268657; Cep19<tm2.1Jmgi>/Cep19<tm2.1Jmgi> PMID:24268657; Cep19<tm1b(EUCOMM)Hmgu>/Cep19<tm1b(EUCOMM)Hmgu>
- Angptl6: Angptl6<tm1Yo>/Angptl6<tm1Yo> PMID:15778720
- Shh: Shh<tm1b(EUCOMM)Wtsi>/Shh<+>
- Duoxa2: Duoxa2<tm1b(KOMP)Wtsi>/Duoxa2<tm1b(KOMP)Wtsi>
- Kash5: Kash5<em1(IMPC)J>/Kash5<em1(IMPC)J>
- Kcnab2: Kcnab2<em1(IMPC)Mbp>/Kcnab2<em1(IMPC)Mbp>
- Alms1: Alms1<L2131X>/Alms1<L2131X> PMID:17206865
- Zfp746: Zfp746<tm1b(EUCOMM)Hmgu>/Zfp746<tm1b(EUCOMM)Hmgu>
- Trappc9: Trappc9<tm1a(EUCOMM)Wtsi>/Trappc9<tm1a(EUCOMM)Wtsi>
- Epx: Epx<tm1b(EUCOMM)Wtsi>/Epx<tm1b(EUCOMM)Wtsi>
- Cyb561: Cyb561<tm1b(EUCOMM)Wtsi>/Cyb561<tm1b(EUCOMM)Wtsi>
- Fto: Fto<tm1.3Pzg>/Fto<tm1.3Pzg> PMID:21103374; Fto<tm1.2Pzg>/Fto<tm1.2Pzg> PMID:21103374
- Adcy3: Adcy3<tm1a(EUCOMM)Wtsi>/Adcy3<+>
- Hsf5: Hsf5<em1(IMPC)J>/Hsf5<em1(IMPC)J>
- Gstm6: Gstm6<tm1b(EUCOMM)Hmgu>/Gstm6<tm1b(EUCOMM)Hmgu>
- Ralgapa1: Ralgapa1<tm1.1Schen>/Ralgapa1<tm1.1Schen> PMID:30989113
- Adam32: Adam32<tm1b(KOMP)Wtsi>/Adam32<tm1b(KOMP)Wtsi>
- Tom1l2 (target of myb1-like 2 (chicken)): Tom1l2<Gt(XG909)Byg>/Tom1l2<+> PMID:18343975
- Hectd3: Hectd3<tm1(NCOM)Cmhd>/Hectd3<tm1(NCOM)Cmhd>
- Fst: Fst<em1(IMPC)Wtsi>/Fst<+>
- Dlk1 (delta like non-canonical Notch ligand 1): Dlk1<em1(IMPC)Wtsi>/Dlk1<em1(IMPC)Wtsi>
- Selenok: Selenok<tm1a(EUCOMM)Wtsi>/Selenok<tm1a(EUCOMM)Wtsi>
- Tmem108 (transmembrane protein 108): Tmem108<tm1b(EUCOMM)Wtsi>/Tmem108<tm1b(EUCOMM)Wtsi>
- Becn1: Becn1<tm1b(KOMP)Wtsi>/Becn1<+>
- Tgfbr2: Tgfbr2<tm1Dgen>/Tgfbr2<+> PMID:19270708
- Snrpn: Snrpn<tm1Rsnk>/Snrpn<+> PMID:16368707
- Fzd3: Fzd3<tm1b(EUCOMM)Hmgu>/Fzd3<+>
- Prkab2 (protein kinase, AMP-activated, beta 2 non-catalytic subunit): Prkab2<Gt(AL0483)Wtsi>/Prkab2<Gt(AL0483)Wtsi> PMID:22586267
- Klhdc2: Klhdc2<tm1b(EUCOMM)Hmgu>/Klhdc2<+>
- Skic8: Skic8<em1(IMPC)Tcp>/Skic8<+>
- Heca: Heca<em1(IMPC)J>/Heca<em1(IMPC)J>
- Htr2b: Htr2b<tm1b(EUCOMM)Wtsi>/Htr2b<+>
- Ccdc93: Ccdc93<em1(IMPC)J>/Ccdc93<+>
- Kti12: Kti12<tm1.1(KOMP)Vlcg>/Kti12<+>
- Hrh3: Hrh3<tm1Kot>/Hrh3<tm1Kot> PMID:12488429
- Enox1: Enox1<tm1.1(KOMP)Vlcg>/Enox1<+>
- Smc6 (structural maintenance of chromosomes 6): Smc6<tm1b(EUCOMM)Hmgu>/Smc6<+>
- Sim1: Sim1<tm1.1Az>/Sim1<+> PMID:14982752
- Ctf1: Ctf1<tm1Msd>/Ctf1<tm1Msd> PMID:21803294
- Penk: Penk<tm1(KOMP)Mbp>/Penk<tm1(KOMP)Mbp>
- Trappc10: Trappc10<tm1b(KOMP)Wtsi>/Trappc10<tm1b(KOMP)Wtsi>
- Dpp8: Dpp8<em1(IMPC)J>/Dpp8<em1(IMPC)J>
- Ap1g1: Ap1g1<tm1b(EUCOMM)Hmgu>/Ap1g1<+>
- Epas1: Epas1<em1(IMPC)Wtsi>/Epas1<em1(IMPC)Wtsi>
- Mrps22: Mrps22<tm1.1(KOMP)Vlcg>/Mrps22<+>
- Nsd3: Nsd3<tm1b(EUCOMM)Hmgu>/Nsd3<+>
- Alg9: Alg9<em1(IMPC)J>/Alg9<+>
- Mtmr1: Mtmr1<tm2b(KOMP)Wtsi>/Mtmr1<tm2b(KOMP)Wtsi>
- Megf6: Megf6<em1(IMPC)Kmpc>/Megf6<em1(IMPC)Kmpc>
- Lrrk1: Lrrk1<tm1b(KOMP)Wtsi>/Lrrk1<tm1b(KOMP)Wtsi>
- Ylpm1: Ylpm1<tm1b(KOMP)Wtsi>/Ylpm1<+>
- Rgs4: Rgs4<tm1Dgen>/Rgs4<tm1Dgen>
- Ech1: Ech1<tm1b(EUCOMM)Wtsi>/Ech1<tm1b(EUCOMM)Wtsi>
- Ad (adult obesity and diabetes): Ad/Ad PMID:420754; Ad/Ad<+> PMID:420754
- 2210408I21Rik: 2210408I21Rik<tm1b(EUCOMM)Wtsi>/2210408I21Rik<tm1b(EUCOMM)Wtsi>
- Grik4: Grik4<em1(IMPC)Mbp>/Grik4<em1(IMPC)Mbp>
- Tle4: Tle4<em1(IMPC)Mbp>/Tle4<em1(IMPC)Mbp>
- Mpv17l2: Mpv17l2<tm1.1(KOMP)Mbp>/Mpv17l2<tm1.1(KOMP)Mbp>
- Rabl2: Rabl2<tm1.1(KOMP)Wtsi>/Rabl2<tm1.1(KOMP)Wtsi>
- Tmem132a (transmembrane protein 132A): Tmem132a<tm1b(KOMP)Wtsi>/Tmem132a<+>
- Myl2: Myl2<tm1b(EUCOMM)Hmgu>/Myl2<+>
- Arhgap21: Arhgap21<em1(IMPC)J>/Arhgap21<+>
- Kmt2b: Kmt2b<Gena263>/Kmt2b<+> PMID:23826075
- Lep: Lep<m1Yst>/Lep<m1Yst> PMID:21151569
- Pigf: Pigf<tm1a(KOMP)Wtsi>/Pigf<+>
- E2f3: E2f3<tm1b(KOMP)Wtsi>/E2f3<+>
- Foxn4: Foxn4<em1(IMPC)Ccpcz>/Foxn4<+>
- Myoz1: Myoz1<tm1b(EUCOMM)Hmgu>/Myoz1<tm1b(EUCOMM)Hmgu>
- Msi2: Msi2<em1(IMPC)Mbp>/Msi2<em1(IMPC)Mbp>
- Ccdc80: Ccdc80<tm1Ftrm>/Ccdc80<tm1Ftrm> PMID:22753645
- Fyttd1: Fyttd1<em1(IMPC)J>/Fyttd1<em1(IMPC)J>
- Irak2: Irak2<tm1b(EUCOMM)Wtsi>/Irak2<tm1b(EUCOMM)Wtsi>
- Pomc: Pomc<tm1Low>/Pomc<tm1Low> PMID:12697680
- Spidr (scaffolding protein involved in DNA repair): Spidr<tm1b(EUCOMM)Hmgu>/Spidr<tm1b(EUCOMM)Hmgu>
- Prox1: Prox1<tm1Gco>/Prox1<+> PMID:16170315
- Slc30a7: Slc30a7<em1(IMPC)Bay>/Slc30a7<em1(IMPC)Bay>
- Gzf1: Gzf1<em1(IMPC)Tcp>/Gzf1<em1(IMPC)Tcp>
- Ly6g5b: Ly6g5b<em1(IMPC)J>/Ly6g5b<em1(IMPC)J>
- Sirt3: Sirt3<tm1.1Fwa>/Sirt3<tm1.1Fwa> PMID:21856199
- Ffar4: Ffar4<tm1Gdds>/Ffar4<tm1Gdds> PMID:22343897
- Lepr: Lepr<db>/Lepr<db> PMID:15070774; Lepr<db-Pas>/Lepr<db-Pas> PMID:3882910; Lepr<db>/Lepr<+> PMID:11416008; 4 more
- Spart: Spart<tm1.1Xen>/Spart<tm1.1Xen> PMID:22619377
- Alpk2 (alpha-kinase 2): Alpk2<em1(IMPC)J>/Alpk2<em1(IMPC)J>
- Rab28: Rab28<em1(IMPC)J>/Rab28<em1(IMPC)J>
- Ptgr1: Ptgr1<tm1b(EUCOMM)Wtsi>/Ptgr1<tm1b(EUCOMM)Wtsi>
- Phkb (phosphorylase kinase beta): Phkb<em1(IMPC)J>/Phkb<+>
- Brms1l: Brms1l<em1(IMPC)J>/Brms1l<em1(IMPC)J>
- Tacr3: Tacr3<em1(IMPC)J>/Tacr3<em1(IMPC)J>
- Gm26330: Gm26330<em1Liuq>/Gm26330<em1Liuq> PMID:37329887
- Sema4d: Sema4d<tm1b(EUCOMM)Wtsi>/Sema4d<tm1b(EUCOMM)Wtsi>
- Bckdhb: Bckdhb<em1(IMPC)J>/Bckdhb<+>
- Il1r1: Il1r1<tm1Imx>/Il1r1<tm1Imx> PMID:16644674
- F7 (coagulation factor VII): F7<tm1b(EUCOMM)Hmgu>/F7<+>
- Neil1: Neil1<tm1Rsld>/Neil1<tm1Rsld> PMID:16446448
- Taf5: Taf5<em1(IMPC)J>/Taf5<+>
- Mtor (mechanistic target of rapamycin kinase): Mtor<tm1.1Clyn>/Mtor<+> PMID:20388826
- Aadacl4 (arylacetamide deacetylase like 4): Aadacl4<em1(IMPC)Ccpcz>/Aadacl4<em1(IMPC)Ccpcz>

Phenotype: increased total body fat amount
greater than the normal total amount of connective tissue composed of fat cells within the entire body
Identifier: MP:0010024
Synonyms: increased adipose tissue amount; increased adiposity; increased total body adipose tissue amount
Parent terms: is a abnormal adipose tissue amount
